Organism: Saccharomyces cerevisiae S288C
Source: Alliance of Genome Resources disease annotations
Evidence codes: IMP mutant phenotype; ISS sequence or structural similarity

Associated genes (3):
- DIC1 (Dic1p): implicated, IMP PMID:29211846; ISS based on SLC25A10 (Hsa) PMID:29211846
- TCA17 (Tca17p): implicated, IMP PMID:30120216; ISS based on TRAPPC2L (Hsa) PMID:30120216
- VAS1 (valine--tRNA ligase): implicated, ISS based on VARS1 (Hsa) PMID:30755616

Disease: myoclonic-atonic epilepsy
An generalized epilepsy characterized by onset of multiple seizure types in the first few years of life and associated with poor prognosis. Affected individuals have cognitive regression and intellectual disability and that has material basis in heterozygous mutation in the SLC6A1 gene on chromosome 3p25.
Identifier: DOID:0060475
Synonyms: childhood onset epileptic encephalopathy; early life seizures; early onset epileptic encephalopathy; EEOC; ELS; EPILEPSY WITH MYOCLONIC ATONIC SEIZURES
Parent terms: is a autosomal dominant disease; is a visual epilepsy; is a Myoclonic Epilepsies; is a Idiopathic Generalized Epilepsy
